Organism: Homo sapiens
Source: PathWhiz, Enrichment Map gene sets

Genes (20):
- ALDH4A1 (aldehyde dehydrogenase 4 family member A1)
- ARG1 (arginase 1)
- ASL (argininosuccinate lyase)
- ASS1 (argininosuccinate synthase 1)
- CKB (creatine kinase B)
- CPS1 (carbamoyl-phosphate synthase 1)
- DAO (D-amino acid oxidase)
- EPRS1 (glutamyl-prolyl-tRNA synthetase 1)
- GAMT (guanidinoacetate N-methyltransferase)
- GATM (glycine amidinotransferase)
- GLUD1 (glutamate dehydrogenase 1)
- GOT1 (glutamic-oxaloacetic transaminase 1)
- NOS1 (nitric oxide synthase 1)
- OAT (ornithine aminotransferase)
- OTC (ornithine transcarbamylase)
- P4HA3 (prolyl 4-hydroxylase subunit alpha 3)
- PRODH (proline dehydrogenase 1)
- PYCR2 (pyrroline-5-carboxylate reductase 2)
- RARS2 (arginyl-tRNA synthetase 2, mitochondrial)
- SLC25A15 (solute carrier family 25 member 15)

Pathway: L-Arginine:Glycine Amidinotransferase Deficiency
Identifier: PW000483
